ATP-dependent chromatin remodeling complexes
Homo sapiens, HGNC gene groups

ATP dependent remodeling complexes mobilize nucleosomes along DNA, promote the exchange of histones, or completely displace nucleosomes from DNA. These remodeling complexes are often categorized based on the domain organization of their catalytic subunit. References: PMID:19355820, PMID:17306844.

Identifier: HGNC group 3341
Child terms with annotated genes: INO80 complex (INO80) (15); NuRD complex subunits (15); SRCAP complex subunits (9); Tip60/Nua4 histone acetyltransferase complex subunits (18); SWI/SNF related BAF chromatin remodeling complexes (31); ISWI complexes (18)

INO80 complex (INO80) (15):
- ACTL6A (actin like 6A)
- ACTR5 (actin related protein 5)
- ACTR8 (actin related protein 8)
- INO80 (INO80 complex ATPase subunit)
- INO80B (INO80 complex subunit B)
- INO80C (INO80 complex subunit C)
- INO80D (INO80 complex subunit D)
- INO80E (INO80 complex subunit E)
- MCRS1 (microspherule protein 1)
- NFRKB (nuclear factor related to kappaB binding protein)
- RUVBL1 (RuvB like AAA ATPase 1)
- RUVBL2 (RuvB like AAA ATPase 2)
- TFPT (TCF3 fusion partner)
- UCHL5 (ubiquitin C-terminal hydrolase L5)
- YY1 (YY1 transcription factor)

NuRD complex subunits (15):
HDAC2, MTA1, MTA2, MTA3, GATAD2B, MBD3, HDAC1, CHD5, CHD4, CDK2AP1, CHD3, MBD2, RBBP4, GATAD2A, RBBP7

SRCAP complex subunits (9):
ACTL6A ACTR6 DMAP1 RUVBL1 RUVBL2 SRCAP VPS72 YEATS4 ZNHIT1

Tip60/Nua4 histone acetyltransferase complex subunits (18):
- ACTL6A (actin like 6A)
- BRD8 (bromodomain containing 8)
- DMAP1 (DNA methyltransferase 1 associated protein 1)
- EP400 (E1A binding protein p400)
- EPC1 (enhancer of polycomb 1)
- EPC2 (enhancer of polycomb 2)
- ING3 (inhibitor of growth family member 3)
- JAZF1 (JAZF zinc finger 1)
- KAT5 (lysine acetyltransferase 5)
- MBTD1 (mbt domain containing 1)
- MEAF6 (MYST/Esa1 associated factor 6)
- MORF4L1 (mortality factor 4 like 1)
- MRGBP (MRG domain binding protein)
- RUVBL1 (RuvB like AAA ATPase 1)
- RUVBL2 (RuvB like AAA ATPase 2)
- TRRAP (transformation/transcription domain associated protein)
- VPS72 (vacuolar protein sorting 72 homolog)
- YEATS4 (YEATS domain containing 4)

SWI/SNF related BAF chromatin remodeling complexes (31):
- BRD9 (bromodomain containing 9)
- SS18 (SS18 subunit of BAF chromatin remodeling complex)
- SMARCD1 (SWI/SNF related BAF chromatin remodeling complex subunit D1)
- SMARCE1 (SWI/SNF related BAF chromatin remodeling complex subunit E1)
- SMARCC2 (SWI/SNF related BAF chromatin remodeling complex subunit C2)
- ARID1A (AT-rich interaction domain 1A)
- SMARCD3 (SWI/SNF related BAF chromatin remodeling complex subunit D3)
- ARID2 (AT-rich interaction domain 2)
- PBRM1 (polybromo 1)
- SMARCB1 (SWI/SNF related BAF chromatin remodeling complex subunit B1)
- SS18L1 (SS18L1 subunit of BAF chromatin remodeling complex)
- BCL7C (BAF chromatin remodeling complex subunit BCL7C)
- BICRAL (BICRA like chromatin remodeling complex associated protein)
- BCL7B (BAF chromatin remodeling complex subunit BCL7B)
- SMARCA2 (SWI/SNF related BAF chromatin remodeling complex subunit ATPase 2)
- SMARCA4 (SWI/SNF related BAF chromatin remodeling complex subunit ATPase 4)
- SMARCD2 (SWI/SNF related BAF chromatin remodeling complex subunit D2)
- DPF1 (double PHD fingers 1)
- BICRA (BRD4 interacting chromatin remodeling complex associated protein)
- BCL11B (BCL11 transcription factor B)
- BCL11A (BCL11 transcription factor A)
- ACTL6B (actin like 6B)
- BCL7A (BAF chromatin remodeling complex subunit BCL7A)
- ACTL6A (actin like 6A)
- DPF3 (double PHD fingers 3)
- ACTB (actin beta)
- PHF10 (PHD finger protein 10)
- DPF2 (double PHD fingers 2)
- SMARCC1 (SWI/SNF related BAF chromatin remodeling complex subunit C1)
- BRD7 (bromodomain containing 7)
- ARID1B (AT-rich interaction domain 1B)

ISWI complexes (18):
BAZ1A, BAZ1B, BAZ2A, BPTF, CECR2, CHRAC1, DDX21, DEK, ERCC6, MYBBP1A, MYO1C, POLE3, RBBP4, RBBP7, RSF1, SF3B1, SMARCA1, SMARCA5
